# GOCC_PHOSPHATIDYLINOSITOL_3_KINASE_COMPLEX

Organism: Homo sapiens
Source: MSigDB 2026.2.Hs, GO cellular component

phosphatidylinositol 3-kinase complex

Members (19):
ATG13 ATG14 BECN1 BECN2 NRBF2 PIK3C3 PIK3CA PIK3CB PIK3CD PIK3CG PIK3R1 PIK3R2 PIK3R3 PIK3R4 PIK3R5 PIK3R6 RB1CC1 ULK1 UVRAG

Exact source: GO:0005942
